# sprouting angiogenesis (GO:0002040)

Organism: Rattus norvegicus
Source: miEAA, GO Annotations indirect mature

microRNAs (8):
rno-miR-150-5p, rno-miR-203a-3p, rno-miR-208a-3p, rno-miR-21-5p, rno-miR-29a-3p, rno-miR-29b-3p, rno-miR-34a-3p, rno-miR-34a-5p
